Organism: Homo sapiens
Source: Harmonizome dataset MiRTarBase microRNA Targets
Set type: microRNA
Association: target gene-microRNA associations from low-throughput or high-throughput microRNA targeting studies
Measurement: association by data aggregation

Genes (29):
- MT-ND2 (mitochondrially encoded NADH dehydrogenase 2)
- PRRC2C (proline rich coiled-coil 2C)
- ATRX (ATRX chromatin remodeler)
- ELP3 (elongator acetyltransferase complex subunit 3)
- TMEM109 (transmembrane protein 109)
- PPIA (peptidylprolyl isomerase A)
- KIF7 (kinesin family member 7)
- RIPOR1 (RHO family interacting cell polarization regulator 1)
- MMACHC (metabolism of cobalamin associated C)
- PTPRG (protein tyrosine phosphatase receptor type G)
- NUFIP2 (nuclear FMR1 interacting protein 2)
- RNPS1 (RNA binding protein with serine rich domain 1)
- PSMC1 (proteasome 26S subunit, ATPase 1)
- JADE1 (jade family PHD finger 1)
- AKR1B1 (aldo-keto reductase family 1 member B)
- UCP3 (uncoupling protein 3)
- GAPDH (glyceraldehyde-3-phosphate dehydrogenase)
- BCLAF1 (BCL2 associated transcription factor 1)
- TBC1D22A (TBC1 domain family member 22A)
- EIF3D (eukaryotic translation initiation factor 3 subunit D)
- CCNE1 (cyclin E1)
- DDX1 (DEAD-box helicase 1)
- ROBO2 (roundabout guidance receptor 2)
- ANKRD12 (ankyrin repeat domain 12)
- USP36 (ubiquitin specific peptidase 36)
- NFE2L1 (NFE2 like bZIP transcription factor 1)
- SMARCA4 (SWI/SNF related BAF chromatin remodeling complex subunit ATPase 4)
- VPS13D (vacuolar protein sorting 13 homolog D)
- MCMBP (minichromosome maintenance complex binding protein)

Set: hsa-miR-342-5p
Link: http://mirtarbase.mbc.nctu.edu.tw/php/detail.php?mirtid=MIRT038202
